GO term: efflux transmembrane transporter activity
Species: Caenorhabditis elegans
Database: Gene Ontology annotations
Description: Enables the transfer of a specific substance or related group of substances from the inside of the cell to the outside of the cell across a membrane.
Identifier: GO:0015562
Synonyms: efflux permease activity; efflux transporter activity
Parent terms: is a transmembrane transporter activity
Child terms with annotated genes: L-amino acid efflux transmembrane transporter activity (1)
Aspect: molecular function
Evidence codes: IBA biological aspect of ancestor; ISS sequence or structural similarity

Genes annotated directly (1):
- Y39A1A.22 (Xenotropic and polytropic retrovirus receptor 1 homolog): enables, IBA

Genes annotated directly: enables, ISS (6):
- pgp-1 (Multidrug resistance protein pgp-1)
- pgp-3 (Multidrug resistance protein pgp-3)
- pgp-4 (P-GlycoProtein related)
- pgp-5 (P-GlycoProtein related)
- pgp-6 (P-GlycoProtein related)
- pgp-9 (P-GlycoProtein related)

Further genes annotated to more specific terms (1):
- ctns-1 (Cystinosin homolog)
